# Oxidative Stress

Organism: Mus musculus
Source: miEAA, miRPathDB WikiPathways mature

microRNAs (2):
mmu-miR-471-3p, mmu-miR-3091-3p
